Organism: Homo sapiens
Source: ChIP-Atlas target genes
Method: ChIP-seq peaks within 1 kb of the transcription start site, averaged over public experiments; at most 1,000 genes are listed

Genes ranked by mean peak score (990):
TK1, NPAS4, LRP6, XKR7, IQSEC3, MTRNR2L2, HTR5A, NDUFAB1, AJUBA, MYL12B, CELSR3, SKA2, PRR11, GLRA1, TRIP6, L1CAM, RAB37, EPHA10, COXFA4, CPLX2, GLIPR1L1, MTRNR2L8, TMEM200B, MYL12A, ZSCAN31,
SCRT1, MYL6, SLC12A5, OPLAH, TRAF4, PKP4, CYB5R4, SSR3, DYNC2I2, SNAP25, CHGB, SST, CCDC12, WWC2, MAPK8IP2, DNAJB5, RANBP3, LATS2, CDIP1, LEMD3, RBM17, CREB3L2, DNAJC11, STRIP1, BARHL1,
MMP24, DMKN, PRKCI, GCFC2, ANK1, SLC7A6OS, PTPRS, PRMT7, NOC3L, KLF11, UNC80, PMS2, AIMP2, LACC1, EVI5, CCDC122, CFAP54, FLT3LG, ANKRD36C, EIF3F, POC1A, RBBP5, PIK3R3, DHX40, GRM1,
EPM2A, CFAP298-TCP10L, CFAP298, ZFYVE27, RBM28, ANKRD36, LHFPL5, SCGN, RRP1B, HSF2BP, SRP19, HES3, KCNK12, NTSR2, USP14, TSLIG1, RBBP4, TIGAR, KDM3A, HDAC2, RHBDF1, ODC1, KPTN, RNF227, GINS1,
CLPX, VWC2L, PDE1C, MFF, PFKFB3, RMND5A, HEMK2, RFC1, CTDSP2, GRM2, CHRNB2, SRRM3, SEC24C, ATAD2, NPPB, CDK11A, USP17L5, USP17L30, USP17L29, USP17L28, USP17L27, USP17L26, USP17L25, USP17L24, CDC16,
FAM227B, DTWD1, SCRT2, SLFN12, CHGA, HPCA, CYBRD1, RNF130, TMEM181, ANKRD1, SPG11, PGBD5, RPL32, HEATR5A, DIABLO, STMN3, SVOP, CHCHD3, ZNF169, BCL7C, MARCHF4, EIF3M, SPHK1, SLBP, SAYSD1,
CPQ, VGF, PMVK, OGDHL, KCNH6, TRIM44, PTPRN, COPS6, SLC39A3, MPND, DKKL1, ZCCHC7, HES6, P4HB, SPAG7, GJA10, NEMF, FEM1A, IGFBP4, GPR78, ARSG, NME6, RSPH3, CLVS1, CCDC92B,
THNSL1, KCNH4, NPRL2, CYB561D2, RAMAC, TMEM186, PMM2, HMGA1, VRK2, HDDC2, HBQ1, LEPROTL1, GTF3C3, IFTAP, SNRPC, ARID4A, CNPY3, E2F6, NDUFAF5, ESF1, PHF3, NAGLU, MSANTD4, POLE4, CLCN7,
UTP11, SBDS, MSL2, XKR9, LACTB2, RAD50, GGACT, CISD1, CEP295, WDR36, PET117, KAT14, DPAGT1, ZBTB45, PSMA1, PDE3B, DHDDS, CUL4A, SGTA, EBAG9, ARL6IP1, CERS6, TBC1D15, ITPRID2, MNAT1,
HDAC4, H4C12, WASHC1, LCLAT1, STN1, PRAME, NRSN1, STK25, AATF, ZNFX1, ACSL6, TINF2, STX16, LSM10, FANCL, PNO1, TUBGCP3, PAQR7, SF3A2, PLEKHJ1, CRH, SRSF6, SLC25A21, RPS6, CMTR2,
AIP, H1-4, ATP5F1E, UFD1, PGAP2, CDC45, ZNF628, TBC1D7-LOC100130357, TBC1D7, THUMPD3, CDK6, WTAP, SOD2, ABCC6, NAA20, CPNE9, TSEN15, RANBP2, MED31, C17orf100, KATNA1, GLS2, DDX17, PRKDC, OR8G2P,
NR4A3, MCM4, LTV1, PUM2, ABCA3, GPR6, HHIPL1, CCDC85C, NSFL1C, MTHFD1, ALKBH2, REX1BD, KIAA1958, HSDL2-AS1, CCDC88C, ADGRF3, ANKRD36B, PDE4C, C10orf88, PARG, MIPOL1, TMEM106B, GTPBP3, NUP62, IL4I1,
ATF5, UBE2Q1, SRP54, RNASEH1, CXXC1, VPS29, RAD9B, TRIP4, SEH1L, FAAH, WDSUB1, TANK, MPHOSPH10, MCEE, FUS, DDX1, STK40, BCL7B, PTP4A2, POGK, NANP, MTHFS, KCNB1, KPNB1, FAM185A,
HECTD1, RPL27, GP1BB, EFCAB13, CPPED1, TOP3B, LUC7L, NSUN5, TGIF2, PTDSS1, NAGK, MTERF3, CCDC59, PAQR4, COPS7B, TMEM242, SCG3, EIF4A3, EFHD1, DHRS2, ESYT3, SKIC2, NELFE, LOC112694756, PSMD3,
ZNF84, THUMPD1, ZFR, ATIC, DYNLT4, NXT1, MRPL3, CNTRL, C5, BTBD19, KANSL3, C17orf75, FAAP20, PRDX1, FAM111A, FABP3, TTI1, RPRD1B, ZCCHC4, HNRNPH1, AXIN2, CTNNB1, GRIA2, COPS7A, WSB1,
PCNA, CKLF-CMTM1, CKLF, NUF2, CCNL1, RPL31, GTF3C4, DDX31, WASHC2C, URGCP, UBE2D4, SUPV3L1, H4C8, MRPL44, LAMP1, NME1-NME2, NME1, ZC3H6, PFN2, MTR, HS3ST2, CLCNKB, CALHM5, HMGN3, CCAR2,
RPL5, KANK3, SMG1, DTD2, AP3B2, KAT5, CSTF1, AURKA, ZNF609, TCF19, MBIP, CCHCR1, SEZ6L2, MTX2, ASPHD1, MOCS3, DPM1, ANKEF1, TPH2, CDK11B, AKAP11, SNRPB, TCTN3, LRRC59, SUGP2,
KIF27, CPNE4, ARMC6, ZSWIM7, TTC19, TM9SF1, RPLP1, MCCC1, SIRT4, RRAS, RBM18, MRRF, KNTC1, PLD6, OSTM1, LRRC61, AZIN1, ZNF292, ZNF280D, MTF2, USP37, PAXBP1, L3HYPDH, JKAMP, CNOT9,
TMX3, CETN3, CCDC102B, AKAP10, TARS3, HLTF, NFYC, S100A8, ATG4C, SNF8, RIOK2, CDKN2AIP, CFAP418, SCAMP5, PCID2, C1orf174, POLDIP3, NCOA5, HNRNPA1, CBX5, KIAA1586, DHRS4L2, PCCB, C7orf25, AAR2,
EIF3B, ANO10, ABHD5, TCFL5, RPL6, PTPN11, OXA1L, CCNC, NEUROD4, MAT2A, AP1M1, WDR74, PPP1R3E, EIF4A2, PRMT5, ZNF391, THAP6, FAABTP, PODXL2, MTOR, ERAP1, DPP10, ATP5MC2, RNF207, NT5C3A,
IKZF3, SPAG4, PNN, PHF20, GIPC1, XRCC5, WHR1, NFYB, GDI2, ESD, DXO, SNX5, RALGAPA1, MGME1, HNF4G, NAA50, ATP6V1A, AARSD1, PDE12, CDCA7, ZNF451, SMNDC1, SCG2, DNAJC6, PGRMC2,
NPM1, NEK3, MAPK8, H1-2, GAGE2C, GAGE2B, GAGE2A, FUNDC1, SRSF1, SOD1, GPR158, RBM12, MLXIP, MAP2K2, CPNE1, ACYP2, PROSER1, NHLRC3, NEURL2, IGF1R, EXD1, CTSA, CHP1, VEZT, CDC50A,
SLC25A36, FGD6, FERMT1, ZGPAT, SLC9C2, SLC38A1, NOL7, HNRNPF, ARFRP1, ZNF248, CCNDBP1, SPMIP6, RPS3A, RIF1, RBL1, H4C15, H4C14, ADORA2B, ZNF606, SLC35B1, RABGEF1, EBNA1BP2, CFAP57, STX2, ISM1,
GORASP2, BMS1, ZNRF2, TCAIM, RBM34, PRORP, PPP2R3C, PIGF, NAGA, LONRF3, H2BC17, H2AC17, DNER, CRIPT, CACYBP, QTGAL, UTS2R, RNF4, LILRA2, CALB1, BABAM1, TCERG1, PTPN4, PRR3, NTPCR,
GNL1, BAG6, RUNDC3A, MRPL39, MARCHF11, TIGD1, SPOP, SLC25A10, MAT1A, ID2, EIF4E2, DDX56, STAT3, SCAF11, COMMD1, CCT4, RPL12, NGEF, MEMO1, LRSAM1, DPY19L4, DDX19B, BICDL1, AK2, AARS1,
USP36, PPP4R3B, PMPCA, PDHB, INTS12, GSTCD, ENTR1, COX16, COQ8A, CHRM4, NRL, DUS3L, DCAF11, C6orf89, SNRPE, SECISBP2, MOB4, CWC25, CTDSPL2, C9orf85, C15orf61, ABHD17B, RPL13A, PKD1L2, MEX3D,
KMT5C, BICC1, ZNF219, XRN2, TYW2, TASOR, SCFD1, RAD9A, PBLD, ING4, HNRNPH3, ARF4, TBC1D13, RPS20, NDUFS3, KBTBD4, BAIAP2, ARFGAP3, AEBP2, SYP, STMP1, PAFAH2, LUC7L3, G2E3, DR1,
DNAH14, POLR1B, DNMT3A, COPB1, BTG1, ANAPC11, ALYREF, TRMO, RAP2B, CD320, AVPI1, TERF1, NUP54, DRAM1, VAMP5, TRAPPC8, FMNL3, CFDP1, NCAPG, RPL37A, POLR2J3, NNMT, SNRNP200, SMG8, NR1D1,
LZTR1, CCDC90B, CCDC126, AKR1A1, AGPS, NADK2, MEIS1, LAMTOR5, ENO1, CASC3, ASAP1, ARPP19, VRK1, TMEM70, TGFBRAP1, TEFM, OGDH, NUCLEOLIN, LMCD1, EIF2B3, SAR1B, RIN3, PC, GOLGA4, GNPDA2,
FBXO38, C2CD5, IFT56, SRPK1, SCAPER, RPS29, RAB11B, PLLP, PICALM, GTF2A1, TTI2, SOWAHC, SEPTIN10, OPRM1, MAPK1, HSP90AB1, GOPC, CALM2, XYLB, SEC14L1, RPS16, PSMD14, PHYHIPL, DCUN1D5, ANKRD13C,
SLCO4C1, PEX3, NBPF1, KDM8, H4C11, TSLIG3B, DOHH, ANKRD18A, ADAT2, SPTLC1, RPS26, RHAG, MBNL1, DUSP28, ANKMY1, TEX14, SNRPB2, RPS24, RGMB, RAD51C, PLOD1, NDUFAF1, MAN1A1, ATP6V1B2, ABRAXAS1,
NCK1, LAPTM4B, FUCA2, ACAD9, UQCC1, RHOB, RAD54B, POLI, NOP14, LATS1, GRK4, FAN1, DCAF10, COPS8, SGF29, RPL37, RAE1, ZBTB35, SULT6B1, PDCD6IP, MTHFD2, METTL9, CEBPZOS, BMP4, RPS13,
PBRM1, MRPL17, GNL3, EBPL, CCAR1, SMARCD2, SLC37A4, SFPQ, LDAH, COCH, ZNF843, ZBTB38, RNF6, PCMTD2, DUSP7, CTXN1, ACBD6, UTP18, SYNJ1, RABGGTA, NUDT5, MYO18B, MRPS5, MBTD1, CRNKL1,
CFAP61, CDC123, ABCB8, YAE1, SDHAF4, RNF115, POLR3C, L2HGDH, GPHRA, DMAC2L, DDX50, UQCC6, ZNF613, ZCWPW1, TDRKH, SRSF5, RFC5, NUFIP2, MEPCE, H3-3B, FBXL17, DLX2, WDR89, VARS2, STX18,
SNRNP25, RAB4A, POLR3K, DNAAF11, KIF2A, JRKL, FOXRED2, EPB41L4B, CCDC82, TOMM5, STARD10, PROSER3, PPME1, NUP50, N4BP2, MC1R, EPOP, C2CD3, ZNF184, ZKSCAN2, TTC32, THADA, TBCD, HAPSTR1, TTC28,
THEM6, PPP3CC, LONP1, FBXL18, CATSPERD, ZNF438, TRPC4AP, ELOVL1, CCDC107, SFT2D3, RPS15A, MYBBP1A, C14orf119, BUD13, ACIN1, NUP107, MIA2, DDX19A, CDKL1, CDK5RAP3, BRMS1L, TDG, MSH5, VDAC2, TMEM18,
PYURF, PRRC2B, PRDX3, PIGY, MLH3, HERC3, CSTF2T, CCDC137, SNRNP70, RBM45, HNRNPC, DPH6, THUMPD2, RPTOR, RPS27L, RAD52, LRPPRC, FRG1, CCNJ, SIRT5, RNF2, PDP2, MRPL48, ERN1, BICD1,
UCHL3, PARD3B, COMMD6, SLC25A13, SF3B5, RYBP, JTB, UBB, RUVBL1, NUP214, EEFSEC, TUBD1, TBC1D32, RPS6KB1, PCNX4, INPP1, GZF1, NHEJ1, TIMCC, CCDC83, WDR35, TJP1, NEK1, MLST8, AP3S2,
APOA2, SLF2, RPS7, MRPS18A, EIF5, TM9SF4, PHF1, OLA1, MARCHF8, TMEM140, SLC60A2, CBFA2T2, SFT2D2, ARHGDIA, TRIM8, SLC35B3, SEPSECS, NUDT15, G6PC3, DPY30, TMED1, NHLRC1, AFG2B, PBK, GATM,
ACVR1C, SLC25A6, CLNS1A, H4C2, ASNSD1, ASDURF, TACO1, MET, HSPE1-MOB4, HSPE1, HSPD1, FITM2, DYNLT2, ERMARD, CCDC43

Factor: TEAD2 (TEA domain transcription factor 2)
